Set: RASA3-IT1
Species: Homo sapiens
Database: Enrichr library lncHUB lncRNA Co-Expression
Set type: genes whose expression correlates most with the named gene across public RNA-seq samples
Resource: https://amp.pharm.mssm.edu/lnchub/

Genes (100):
- GAST (gastrin)
- NFATC1 (nuclear factor of activated T cells 1)
- HCN4 (hyperpolarization activated cyclic nucleotide gated potassium channel 4)
- GPR142 (G protein-coupled receptor 142)
- RADIL (Rap associating with DIL domain)
- OR2C1 (olfactory receptor family 2 subfamily C member 1)
- GABRB3 (gamma-aminobutyric acid type A receptor subunit beta3)
- MYO15B (myosin XVB)
- SCG2 (secretogranin II)
- OLFM1 (olfactomedin 1)
- TMEM179 (transmembrane protein 179)
- C6orf58 (chromosome 6 open reading frame 58)
- CDH22 (cadherin 22)
- C1QL1 (complement C1q like 1)
- PAM (peptidylglycine alpha-amidating monooxygenase)
- GABRG3 (gamma-aminobutyric acid type A receptor subunit gamma3)
- TMEM191B (transmembrane protein 191B)
- OR13A1 (olfactory receptor family 13 subfamily A member 1)
- TMEM191C (transmembrane protein 191C)
- SLC35F3 (solute carrier family 35 member F3)
- PDX1 (pancreatic and duodenal homeobox 1)
- CTXN2 (cortexin 2)
- LRRC74A (leucine rich repeat containing 74A)
- SCGN (secretagogin, EF-hand calcium binding protein)
- TTLL6 (tubulin tyrosine ligase like 6)
- PEG3 (paternally expressed 3)
- FAM3B (FAM3 metabolism regulating signaling molecule B)
- CRMP1 (collapsin response mediator protein 1)
- CDH12 (cadherin 12)
- CACNA1B (calcium voltage-gated channel subunit alpha1 B)
- OR14I1 (olfactory receptor family 14 subfamily I member 1)
- PRDM16 (PR/SET domain 16)
- CIROZ (ciliated left-right organizer protein containing ZP-N domains)
- SEZ6 (seizure related 6 homolog)
- RIMS2 (regulating synaptic membrane exocytosis 2)
- MPPED1 (metallophosphoesterase domain containing 1)
- PRPH (peripherin)
- NDST3 (N-deacetylase and N-sulfotransferase 3)
- ABLIM2 (actin binding LIM protein family member 2)
- CACNA1A (calcium voltage-gated channel subunit alpha1 A)
- TRPM5 (transient receptor potential cation channel subfamily M member 5)
- PRSS57 (serine protease 57)
- ASB13 (ankyrin repeat and SOCS box containing 13)
- SCG5 (secretogranin V)
- SMIM32 (small integral membrane protein 32)
- CRYGD (crystallin gamma D)
- DNASE2B (deoxyribonuclease 2 beta)
- ERLN (endoregulin)
- PCDH8 (protocadherin 8)
- ELFN1 (extracellular leucine rich repeat and fibronectin type III domain containing 1)
- RAB26 (RAB26, member RAS oncogene family)
- MARCHF3 (membrane associated ring-CH-type finger 3)
- SCTR (secretin receptor)
- TRIM46 (tripartite motif containing 46)
- LRRFIP1 (LRR binding FLII interacting protein 1)
- RASA3 (RAS p21 protein activator 3)
- AMER3 (APC membrane recruitment protein 3)
- CRACDL (CRACD like)
- ATP2A3 (ATPase sarcoplasmic/endoplasmic reticulum Ca2+ transporting 3)
- MED16 (mediator complex subunit 16)
- ST8SIA3 (ST8 alpha-N-acetyl-neuraminide alpha-2,8-sialyltransferase 3)
- RNF220 (ring finger protein 220)
- STXBP5 (syntaxin binding protein 5)
- PTPRN2 (protein tyrosine phosphatase receptor type N2)
- CCDC158 (coiled-coil domain containing 158)
- RFX6 (regulatory factor X6)
- CASR (calcium sensing receptor)
- KCNMB2 (potassium calcium-activated channel subfamily M regulatory beta subunit 2)
- CADPS (calcium dependent secretion activator)
- C2CD4C (C2 calcium dependent domain containing 4C)
- SSTR2 (somatostatin receptor 2)
- SKAP1 (src kinase associated phosphoprotein 1)
- PEMT (phosphatidylethanolamine N-methyltransferase)
- KCNJ5 (potassium inwardly rectifying channel subfamily J member 5)
- UNC80 (unc-80 subunit of NALCN channel complex)
- GUCY2C (guanylate cyclase 2C)
- CASZ1 (castor zinc finger 1)
- GBX1 (gastrulation brain homeobox 1)
- ASTN2 (astrotactin 2)
- TMEM53 (transmembrane protein 53)
- NHLH2 (nescient helix-loop-helix 2)
- PARVB (parvin beta)
- BEND2 (BEN domain containing 2)
- PAX6 (paired box 6)
- RPRML (reprimo like)
- LHX5 (LIM homeobox 5)
- FEV (FEV transcription factor, ETS family member)
- LYSMD2 (LysM domain containing 2)
- HMX3 (H6 family homeobox 3)
- MRGPRE (MAS related GPR family member E)
- NKX6-3 (NK6 homeobox 3)
- PAIP2B (poly(A) binding protein interacting protein 2B)
- TAFA2 (TAFA chemokine like family member 2)
- HAP1 (huntingtin associated protein 1)
- SMPD3 (sphingomyelin phosphodiesterase 3)
- LSS (lanosterol synthase)
- SMOC2 (SPARC related modular calcium binding 2)
- GIPR (gastric inhibitory polypeptide receptor)
- PRKCZ (protein kinase C zeta)
- COG1 (component of oligomeric golgi complex 1)
